dorsal pharyngeal muscle cell
Drosophila melanogaster, FlyBase phenotype annotations (phenotypic class, or the anatomical structure affected)

Any muscle cell (FBbt:00005074) that is part of some dorsal pharyngeal muscle (FBbt:00058320).

Identifier: FBbt:00000489
Synonyms: DPM cell; larval CDM cell; larval cibarial dilator muscle cell
Parent terms: is a pharyngeal muscle cell; is a head mesoderm derivative; part of dorsal pharyngeal muscle

Genes whose perturbation gives this phenotype (5):
- Arp3 (Actin-related protein 3): Arp3<schwachling> PMID:25474591
- Hem (HEM-protein): Hem<J4-48> PMID:25474591
- mbc (myoblast city): mbc<D11.2> PMID:25474591
- sns (sticks and stones): sns<XB3> PMID:25474591
- Vrp1 (Verprolin 1): Vrp1<D30> PMID:25474591
